Organism: Homo sapiens
Source: miEAA, GO Annotations indirect mature

microRNAs (12):
hsa-miR-203a-3p hsa-miR-6806-5p hsa-miR-3929 hsa-miR-5680 hsa-miR-4478 hsa-miR-3674 hsa-miR-222-3p hsa-miR-92a-3p hsa-miR-4438 hsa-miR-135b-3p hsa-miR-26b-5p hsa-miR-92b-3p

microRNA set: protein deglycase activity (GO:0036524)
